Organism: Homo sapiens
Source: Gene Ontology annotations
Aspect: cellular component
Evidence codes: IBA biological aspect of ancestor; IC inferred by curator; IDA direct assay; IEA electronic annotation; ISS sequence or structural similarity

Genes annotated directly (5):
- ATP1A3 (ATPase Na+/K+ transporting subunit alpha 3): located in, IC (part of pyramidal neuron; part of cerebral hemisphere) PMID:26224839
- KCNE3 (potassium voltage-gated channel subfamily E regulatory subunit 3): located in, IDA PMID:12954870
- CD22 (CD22 molecule): located in, ISS (part of CNS neuron (sensu Vertebrata)); IEA
- CX3CR1 (C-X3-C motif chemokine receptor 1): located in, ISS (part of hippocampal neuron)
- INSR (insulin receptor): located in, ISS (part of hippocampal neuron; existence overlaps cellular response to amyloid-beta)

Genes annotated directly: located in, ISS (7):
ADCY8, KCNB2, KCND2, PIEZO2, RGS8, THY1, UNC5A

Genes annotated directly: located in, ISS; IEA (4):
DAB2IP, FLRT1, KCNA2, SLC4A8

Genes annotated directly: is active in, IBA (4):
- KCNC3 (potassium voltage-gated channel subfamily C member 3)
- KCNC4 (potassium voltage-gated channel subfamily C member 4)
- CADM2 (cell adhesion molecule 2)
- SLC6A2 (solute carrier family 6 member 2)

Genes annotated directly: located in, IEA (4):
HPCA, GRIA1, GABRA5, TACR3

Genes annotated directly: is active in, IBA | located in, ISS; IEA (4):
AMIGO1, KCNC2, KCNC1, KCNB1

Complexes and other annotated entities (1):
- Amyloid-beta protein 42 oligomeric complex: colocalizes with, IDA (part of hippocampal neuron) PMID:15537891

GO term: neuronal cell body membrane
The plasma membrane of a neuron cell body - excludes the plasma membrane of cell projections such as axons and dendrites.
Identifier: GO:0032809
Synonyms: neuron cell body membrane; neuronal cell soma membrane
Parent terms: is a cell body membrane; part of neuronal cell body
